Organism: Sus scrofa
Source: Gene Ontology annotations
Aspect: biological process
Evidence codes: IEA electronic annotation

Genes annotated directly (1):
- BOK (BCL2 family apoptosis regulator BOK): involved in, IEA

Further genes annotated to more specific terms (16):
- ERN2 (endoplasmic reticulum to nucleus signaling 2)
- ACVR1C (activin A receptor type 1C)
- DNASE1L3 (deoxyribonuclease 1L3)
- FOXL2 (forkhead box L2)
- NME1 (NME/NM23 nucleoside diphosphate kinase 1)
- BLCAP (BLCAP apoptosis inducing factor)
- ENDOG (endonuclease G)
- DNASE2B (deoxyribonuclease 2 beta)
- DICER1 (dicer 1, ribonuclease III)
- DFFB (DNA fragmentation factor subunit beta)
- POU2F2 (POU class 2 homeobox 2)
- DFFA (DNA fragmentation factor subunit alpha)
- EXOG (exo/endonuclease G)
- VPS54 (VPS54 subunit of GARP complex)
- TOP2A (DNA topoisomerase II alpha)
- DNASE2 (deoxyribonuclease 2, lysosomal)

GO term: cellular component disassembly involved in execution phase of apoptosis
The breakdown of structures such as organelles, proteins, or other macromolecular structures during apoptosis.
Identifier: GO:0006921
Parent terms: is a cellular component disassembly; part of execution phase of apoptosis
Child terms with annotated genes: apoptotic nuclear changes (16)
